Organism: Homo sapiens
Source: Harmonizome dataset HMDB Metabolites of Enzymes
Set type: metabolite
Association: protein-metabolite associations by manual literature curation
Measurement: association by literature curation

Genes (34):
- APOA1 (apolipoprotein A1)
- APOA4 (apolipoprotein A4)
- APOA5 (apolipoprotein A5)
- APOB (apolipoprotein B)
- APOC3 (apolipoprotein C3)
- APOE (apolipoprotein E)
- CD36 (CD36 molecule (CD36 blood group))
- CEL (carboxyl ester lipase)
- CES1 (carboxylesterase 1)
- CETP (cholesteryl ester transfer protein)
- CPT1A (carnitine palmitoyltransferase 1A)
- CPT1B (carnitine palmitoyltransferase 1B)
- CPT2 (carnitine palmitoyltransferase 2)
- DGAT1 (diacylglycerol O-acyltransferase 1)
- DGAT2 (diacylglycerol O-acyltransferase 2)
- LIPA (lipase A, lysosomal acid type)
- LIPC (lipase C, hepatic type)
- LIPE (lipase E, hormone sensitive type)
- LIPF (lipase F, gastric type)
- LIPG (lipase G, endothelial type)
- LPL (lipoprotein lipase)
- MGLL (monoglyceride lipase)
- MOGAT1 (monoacylglycerol O-acyltransferase 1)
- MOGAT2 (monoacylglycerol O-acyltransferase 2)
- MOGAT3 (monoacylglycerol O-acyltransferase 3)
- MTTP (microsomal triglyceride transfer protein)
- P4HB (prolyl 4-hydroxylase subunit beta)
- PLB1 (phospholipase B1)
- PNLIP (pancreatic lipase)
- PNLIPRP1 (pancreatic lipase related protein 1)
- PNLIPRP2 (pancreatic lipase related protein 2 (gene/pseudogene))
- PNPLA3 (patatin like domain 3, 1-acylglycerol-3-phosphate O-acyltransferase)
- PNPLA4 (patatin like domain 4, phospholipase and triacylglycerol lipase)
- SLC27A1 (solute carrier family 27 member 1)

Set: TG(18:3(6Z,9Z,12Z)/18:2(9Z,12Z)/18:3(6Z,9Z,12Z))
Link: http://www.hmdb.ca/metabolites/HMDB53055
